# negative regulation of nodal signaling pathway

Organism: Bos taurus
Source: Gene Ontology annotations
Aspect: biological process
Evidence codes: IBA biological aspect of ancestor

Any process that stops, prevents or reduces the frequency, rate or extent of nodal signaling pathway.

Genes annotated directly (1):
- CER1 (cerberus 1, DAN family BMP antagonist): involved in, IBA

Identifier: GO:1900108
Synonyms: down regulation of nodal signaling; down regulation of nodal signaling pathway; down-regulation of nodal signaling; down-regulation of nodal signaling pathway; downregulation of nodal signaling; downregulation of nodal signaling pathway
Parent terms: is a negative regulation of activin receptor signaling pathway; is a regulation of nodal signaling pathway
Regulates: negatively regulates nodal signaling pathway
